EGR2 (early growth response 2)
Homo sapiens, TransmiR v3, ChIP-seq

Level 1: binding at a predicted promoter (118):
- hsa-mir-101-1
- hsa-mir-10396b
- hsa-mir-10522
- hsa-mir-106b
- hsa-mir-10a
- hsa-mir-11399
- hsa-mir-1182
- hsa-mir-1183
- hsa-mir-12119
- hsa-mir-12122
- hsa-mir-12135
- hsa-mir-1229
- hsa-mir-1286
- hsa-mir-1301
- hsa-mir-1302-10
- hsa-mir-132
- hsa-mir-139
- hsa-mir-141
- hsa-mir-1469
- hsa-mir-15a
- hsa-mir-16-1
- hsa-mir-1843
- hsa-mir-191
- hsa-mir-199b
- hsa-mir-200c
- hsa-mir-212
- hsa-mir-221
- hsa-mir-222
- hsa-mir-25
- hsa-mir-2909
- hsa-mir-301a
- hsa-mir-3085
- hsa-mir-3122
- hsa-mir-3132
- hsa-mir-3137
- hsa-mir-3145
- hsa-mir-3154
- hsa-mir-3155a
- hsa-mir-3180-1
- hsa-mir-3180-2
- hsa-mir-3183
- hsa-mir-3193
- hsa-mir-3196
- hsa-mir-3611
- hsa-mir-3613
- hsa-mir-3671
- hsa-mir-3680-1
- hsa-mir-3680-2
- hsa-mir-3692
- hsa-mir-378i
- hsa-mir-3910-1
- hsa-mir-3978
- hsa-mir-425
- hsa-mir-4287
- hsa-mir-4309
- hsa-mir-4430
- hsa-mir-4480
- hsa-mir-4486
- hsa-mir-4517
- hsa-mir-4530
- hsa-mir-454
- hsa-mir-4638
- hsa-mir-4640
- hsa-mir-4648
- hsa-mir-4692
- hsa-mir-4701
- hsa-mir-4724
- hsa-mir-4741
- hsa-mir-4757
- hsa-mir-4761
- hsa-mir-4764
- hsa-mir-4804
- hsa-mir-548ar
- hsa-mir-5584
- hsa-mir-5585
- hsa-mir-5684
- hsa-mir-5698
- hsa-mir-5787
- hsa-mir-583
- hsa-mir-604
- hsa-mir-608
- hsa-mir-6125
- hsa-mir-626
- hsa-mir-6508
- hsa-mir-6511a-1
- hsa-mir-6511a-2
- hsa-mir-652
- hsa-mir-6529
- hsa-mir-661
- hsa-mir-6716
- hsa-mir-6719
- hsa-mir-6724-2
- hsa-mir-6724-4
- hsa-mir-6734
- hsa-mir-6753
- hsa-mir-6754
- hsa-mir-6769b
- hsa-mir-6770-1
- hsa-mir-6770-2
- hsa-mir-6776
- hsa-mir-6786
- hsa-mir-6796
- hsa-mir-6818
- hsa-mir-6842
- hsa-mir-6850
- hsa-mir-6859-2
- hsa-mir-6862-1
- hsa-mir-6862-2
- hsa-mir-6883
- hsa-mir-7159
- hsa-mir-7161
- hsa-mir-8057
- hsa-mir-8086
- hsa-mir-8089
- hsa-mir-92b
- hsa-mir-93
- hsa-mir-938
- hsa-mir-9986

Level 2: binding at a promoter supported by high-throughput data (52):
hsa-mir-6741 hsa-mir-32 hsa-mir-4511 hsa-mir-3910-2 hsa-mir-6866 hsa-mir-103a-2 hsa-mir-548aw hsa-mir-324 hsa-mir-3181 hsa-mir-30e hsa-mir-4263 hsa-mir-6766 hsa-mir-4769 hsa-mir-6835 hsa-mir-1249 hsa-mir-6827 hsa-mir-8077 hsa-mir-555 hsa-mir-1277 hsa-mir-1913 hsa-mir-4434 hsa-mir-6759 hsa-mir-3128 hsa-mir-30c-1 hsa-mir-378d-2
hsa-mir-3652 hsa-mir-3173 hsa-mir-1307 hsa-mir-6806 hsa-mir-586 hsa-mir-4329 hsa-mir-1303 hsa-mir-4762 hsa-mir-4753 hsa-mir-569 hsa-mir-4653 hsa-mir-6882 hsa-mir-6735 hsa-mir-6733 hsa-mir-2110 hsa-mir-4733 hsa-mir-196a-1 hsa-mir-7704 hsa-mir-548d-1 hsa-mir-3909 hsa-mir-5690 hsa-mir-1322 hsa-mir-4803 hsa-mir-588 hsa-mir-6836
hsa-mir-1278 hsa-mir-6859-3
